# determination of ventral identity

Organism: Danio rerio
Source: FishEnrichr library Phenotype GeneRIF Predicted zscore
Set type: genes predicted for the term from their co-expression with genes already linked to it

Genes (99):
gspt1l, vox, wnt5b, rbmx, rac1a, id1, vrtn, ajuba, gsc, vangl2, apela, metap2b, shha, ihhb, nop10, fzd8a, ncaph, hes3, ddx39ab, kri1, etv4, ccnd1, dld, pes1, her7,
ruvbl2, mgp, foxa3, snai1a, efnb2b, selenoh, gar1, smo, lamb1a, lfng, slc43a1a, panx1a, snu13b, actl6a, ctcf, sfrp1a, tdgf1, rasl11b, esco2, cyp26a1, dvl2, foxa2, lft1, ccn2a, sparc,
mespbb, ddx27, ism1, plod1a, amotl2a, ephb4b, stm, pard6gb, sall4, bmp2b, alcamb, fgfr1a, gpc4, egf, noto, sox11b, cdx4, yap1, ybx1, nucleolin, shhb, dkc1, krt8, ssrp1a, akap12b,
tp53, sae1, net1, smarca4a, dpy30, arf1, fzd7a, tbxta, wnt11, sec13, abcc6a, fzd7b, nrarpa, foxi1, elavl1a, ror2, nog1, fbl, gata6, pou5f3, hdac1, her1, bms1, entpd5a
